Organism: Homo sapiens
Source: Gene Ontology annotations
Aspect: biological process
Evidence codes: ISS sequence or structural similarity; TAS traceable author statement

Genes annotated directly (2):
- CX3CL1 (C-X3-C motif chemokine ligand 1): involved in, TAS PMID:12714508
- SELPLG (selectin P ligand): involved in, ISS

GO term: leukocyte adhesive activation
The activation of loosely bound or rolling leukocytes by signals displayed on blood vessel endothelial cells, which is typically the second step in cellular extravasation.
Identifier: GO:0050902
Synonyms: leukocyte adhesive triggering
Parent terms: is a leukocyte activation; part of cellular extravasation
